Organism: Homo sapiens
Source: Harmonizome dataset GeneSigDB Published Gene Signatures
Set type: PubMedID
Association: gene-PubMedID associations by PubMedID of publication reporting gene signature
Measurement: association by data aggregation

Genes (34):
ANKRD6 ASNS B3GALT5 CALML4 CARD10 CPLX2 DLK1 FNTB FOXP1 GPC6 HAS3 HOXA5 HOXB5 INHBB KIF21B L1TD1 LEF1 LRRC4 MTAP MTX3 NODAL PDGFA PPFIBP2 PTGR3 SCN4B
SERINC5 SPRY4 TAF9 TCHP TERF1 TNFAIP8 TNFRSF8 TSHZ1 VSNL1

Gene list: 17880687-TableS6
Study: PMID:17880687
Link: http://genesigdb.org/genesigdb/signaturedetail.jsp?signatureId=17880687-TableS6
